# positive regulation of pro-B cell differentiation

Organism: Danio rerio
Source: Gene Ontology annotations
Aspect: biological process
Evidence codes: ISS sequence or structural similarity

Any process that activates or increases the frequency, rate or extent of pro-B cell differentiation.

Genes annotated directly (1):
- nudt21 (nudix hydrolase 21): involved in, ISS

Identifier: GO:2000975
Synonyms: positive regulation of pro-B lymphocyte differentiation
Parent terms: is a positive regulation of lymphoid progenitor cell differentiation; is a regulation of pro-B cell differentiation
Regulates: positively regulates pro-B cell differentiation
